Organism: Homo sapiens
Source: Harmonizome dataset GO Biological Process Annotations 2015
Set type: biological process

Genes (7):
DYNC2H1, IFT122, IFT140, IFT43, TTC21B, WDR19, WDR35

Gene list: intraciliary retrograde transport
The directed movement of large protein complexes along microtubules from the tip of a cilium (also called flagellum) toward the cell body, mediated by motor proteins. (Gene Ontology, GO_0035721)
Link: http://amigo.geneontology.org/amigo/term/GO:0035721
